left atrium cardiac muscle
Mus musculus, Alliance of Genome Resources curated wild-type expression

Identifier: EMAPA:17320
Parent terms: part of left atrium; part of atrium cardiac muscle
Aspect: anatomical structure

Genes expressed here (20):
- Atoh8 (atonal bHLH transcription factor 8): (TS20, knock-in reporter) PMID:25578518
- Atp2a2 (ATPase, Ca++ transporting, cardiac muscle, slow twitch 2): (TS22, RNA in situ) PMID:10381888
- H19 (H19, imprinted maternally expressed transcript): (TS20, RNA in situ) PMID:31678627
- Igfbp5 (insulin-like growth factor binding protein 5): (TS25, immunohistochemistry) PMID:26301497; (TS21, immunohistochemistry) PMID:26301497
- Mir1a-1 (microRNA 1a-1): (TS28, RNA in situ) PMID:21643937
- Mir1a-2 (microRNA 1a-2): (TS28, RNA in situ) PMID:21643937
- Mir1b (microRNA 1b): (TS28, RNA in situ) PMID:21643937
- Myl7 (myosin, light polypeptide 7, regulatory): (TS21, immunohistochemistry) PMID:17441204; (TS21, immunohistochemistry) PMID:11830573; 1 more
- Myzap (myocardial zonula adherens protein): (TS20, RNA in situ) PMID:20093627
- Nkx2-5 (NK2 homeobox 5): (TS19, immunohistochemistry) PMID:22826212
- Nppa (natriuretic peptide type A): (TS19, RNA in situ) PMID:10926765
- Pcgf1 (polycomb group ring finger 1): (TS21, RNA in situ) PMID:11287196
- Pitx2 (paired-like homeodomain transcription factor 2): (TS28, knock-in reporter) PMID:20457925
- Postn (periostin, osteoblast specific factor): (TS22, RNA in situ) PMID:11335131
- Shroom3 (shroom family member 3): (TS28, knock-in reporter) PMID:40920782
- Slit3 (slit guidance ligand 3): (TS20, RNA in situ) PMID:20941780
- Spred2 (sprouty-related EVH1 domain containing 2): (TS19, knock-in reporter) PMID:20882678
- Tbx20 (T-box 20): (TS22, RNA in situ) PMID:10940636
- Tnnt2 (troponin T2, cardiac): (TS23, RNA in situ) PMID:21267068
- Vsnl1 (visinin-like 1): (TS24, immunohistochemistry) PMID:22138150
